Transcription factor: ZNF674 (zinc finger protein 674)
Species: Homo sapiens
Database: DoRothEA, low-confidence levels D and E
Confidence scale: A (highest, curated) to E (lowest, predicted from motifs or co-expression)

Confidence E, positive mode of regulation (159):
LRRC37B, ZNF280D, FPGT, ZNF782, MSANTD2, GABPA, METTL6, PCMTD2, DMTF1, ZNF397, NRDE2, SLC25A40, ZNF75D, ZNF283, ZNF527, CEP78, FBXO48, SWT1, SRD5A1, ZMYM4, COG3, BPTF, ZNF518A, RBM48, TBL1XR1,
NAPEPLD, POGZ, ATM, SLF2, BRD10, CTPS2, ZNF808, ARHGAP12, SASS6, SLC25A14, FAM149B1, ZNF780B, CEP135, SETD4, RNF170, SNAPC3, GOPC, RUFY2, BICRAL, UBN2, CEP43, OPHN1, MON2, ZC3H11A, ARL6,
MTX3, TET2, SLX4IP, DCAF17, NSUN3, PRIMPOL, OSGEPL1, BBIP1, YIPF4, PARP11, ZNF713, CEP44, TMEM65, FIGNL1, SCAI, ZDHHC21, ZNF225, ANAPC4, ORC4, RASA1, ZNF182, KLHL28, COA1, LCOR, PWWP2A,
CNOT6, DPY19L3, BBS9, EPC1, MAP3K7, KRABD4, GPALPP1, SPRY3, ZMYM1, RPAP2, ZBTB37, ZKSCAN3, CCDC30, BCLAF3, SLC38A9, ZFP14, ZNF546, NPIPA1, EFCAB7, C2CD5, CHIC1, KIF3A, PUS7L, SMIM8, MBTD1,
STX7, NBPF11, FAM227B, FMR1, N4BP2L2, PCMTD1, CENPC, ZNF345, S100PBP, CEP97, LATS1, TRA2A, TIA1, ZMYM6, ZNF793, FBXL4, RAB2B, CDK13, CEP162, ZFP90, CEP57L1, PCNX4, THAP9, ICE2, ZNF431,
KMT5B, GPATCH1, ATXN3, PPP1R21, METTL4, ARHGAP19, METTL15, STAM2, SMARCAD1, TRMT13, TRMT10B, FKBP15, SETDB2, HAUS3, SUPT20H, HERC4, AGO3, ZBTB41, ZNF680, ERCC6, ZC2HC1A, CARF, SUDS3, ZNF140, ZNF235,
AP4B1, SMAD4, FANCM, DCLRE1C, ANKRD26, FANCL, ZNF234, RABL2A, MTBP
